microRNA set: Type 2 diabetes
Species: Homo sapiens
Database: miEAA, MNDR precursor

microRNAs (3):
- hsa-mir-29c
- hsa-mir-125a
- hsa-mir-29a
